Organism: Homo sapiens
Source: Harmonizome dataset HMDB Metabolites of Enzymes
Set type: metabolite
Association: protein-metabolite associations by manual literature curation
Measurement: association by literature curation

Genes (34):
APOA1, APOA4, APOA5, APOB, APOC3, APOE, CD36, CEL, CES1, CETP, CPT1A, CPT1B, CPT2, DGAT1, DGAT2, LIPA, LIPC, LIPE, LIPF, LIPG, LPL, MGLL, MOGAT1, MOGAT2, MOGAT3,
MTTP, P4HB, PLB1, PNLIP, PNLIPRP1, PNLIPRP2, PNPLA3, PNPLA4, SLC27A1

Gene list: TG(14:1(9Z)/20:3n6/22:2(13Z,16Z))
Link: http://www.hmdb.ca/metabolites/HMDB48151
